Organism: Bos taurus
Source: Gene Ontology annotations
Aspect: biological process
Evidence codes: IEA electronic annotation; ISS sequence or structural similarity

Genes annotated directly (4):
- CFL1 (cofilin 1): involved in, ISS
- DYNC1H1 (dynein cytoplasmic 1 heavy chain 1): involved in, IEA
- NLRP5 (NLR family pyrin domain containing 5): involved in, ISS
- OOEP (oocyte expressed protein): involved in, ISS

Further genes annotated to more specific terms (30):
ZW10, SKA1, NUSAP1, GJA1, SPIRE2, KAT5, SPIRE1, ASPM, NDC80, NSFL1C, NDEL1, SAPCD2, NDE1, SKA3, PKHD1, SPDL1, MOS, PAFAH1B1, GPSM2, HTT, UBXN2B, ARHGEF2, SKA2, HDAC3, MAPRE1,
MISP, ENKD1, KPNB1, DYNLT1, LLGL1

GO term: establishment of spindle localization
The directed movement of the spindle to a specific location in the cell.
Identifier: GO:0051293
Synonyms: establishment of spindle localisation; spindle positioning
Parent terms: is a microtubule cytoskeleton organization; is a establishment of localization in cell; is a spindle localization; is a establishment of organelle localization
Child terms with annotated genes: establishment of mitotic spindle localization (22); establishment of spindle orientation (25); establishment of meiotic spindle localization (7)
